Disease: autosomal recessive osteopetrosis 1
Species: Rattus norvegicus
Database: Alliance of Genome Resources disease annotations
Description: An osteopetrosis characterized by autosomal recessive inheritance that has material basis in homozygous or compound heterozygous mutation in the TCIRG1 gene on chromosome 11q13.2.
Identifier: DOID:0110942
Synonyms: Albers-Schonberg Disease, Autosomal Recessive; infantile malignant osteopetrosis 1; Marble Bones, Autosomal Recessive; OPTB1; TCIRG1-RELATED CONDITION; TCIRG1-RELATED DISORDERS
Parent terms: is a autosomal recessive disease; is a osteopetrosis
Evidence codes: IEA electronic annotation

Associated genes (4):
- Tcirg1 (T-cell immune regulator 1, ATPase H+ transporting V0 subunit A3): implicated via orthology, IEA based on TCIRG1 (Hsa), Tcirg1 (Mmu), VPH1 (Sce)
- Atp6v0a1 (ATPase H+ transporting V0 subunit a1): implicated via orthology, IEA based on VPH1 (Sce)
- Atp6v0a4 (ATPase H+ transporting V0 subunit a4): implicated via orthology, IEA based on VPH1 (Sce)
- Ccdc154 (coiled-coil domain containing 154): implicated via orthology, IEA based on Ccdc154 (Mmu)
